cellular response to glucocorticoid stimulus
Xenopus tropicalis, Gene Ontology annotations

Any process that results in a change in state or activity of a cell (in terms of movement, secretion, enzyme production, gene expression, etc.) as a result of a glucocorticoid stimulus. Glucocorticoids are hormonal C21 corticosteroids synthesized from cholesterol with the ability to bind with the cortisol receptor and trigger similar effects. Glucocorticoids act primarily on carbohydrate and protein metabolism, and have anti-inflammatory effects.

Identifier: GO:0071385
Parent terms: is a response to glucocorticoid; is a cellular response to corticosteroid stimulus
Child terms with annotated genes: cellular response to dexamethasone stimulus (2)
Aspect: biological process
Evidence codes: IBA biological aspect of ancestor; ISS sequence or structural similarity

Genes annotated directly (1):
- zfp36l2 (ZFP36 ring finger protein-like 2): acts upstream of or within, ISS

Genes annotated directly: involved in, IBA (7):
anxa1 anxa1.2 anxa1.3 LOC100498032 sstr2 sstr4 sstr5

Further genes annotated to more specific terms (2):
- pck1 (phosphoenolpyruvate carboxykinase 1)
- pck2 (phosphoenolpyruvate carboxykinase 2 (mitochondrial))
